Organism: Homo sapiens
Source: Harmonizome dataset KEA Substrates of Kinases
Set type: kinase
Association: substrate-kinase associations from low-throughput or high-throughput phosphoproteomics data
Measurement: association by data aggregation

Genes (3):
TRIM63, PDHA1, PDHA2

Gene set: PDK4
pyruvate dehydrogenase kinase, isozyme 4. This gene is a member of the PDK/BCKDK protein kinase family and encodes a mitochondrial protein with a histidine kinase domain. This protein is located in the matrix of the mitrochondria and inhibits the pyruvate dehydrogenase complex by phosphorylating one of its subunits, thereby contributing to the regulation of glucose metabolism. Expression of this gene is regulated by glucocorticoids, retinoic acid and insulin. [provided by RefSeq, Jul 2008] (NCBI Entrez Gene Database, 5166)
Link: http://www.ncbi.nlm.nih.gov/gene/5166
